# regulation of morphogenesis of an epithelium

Organism: Macaca mulatta
Source: Gene Ontology annotations
Aspect: biological process
Evidence codes: IEA electronic annotation

Any process that modulates the frequency, rate or extent of morphogenesis of an epithelium.

Genes annotated directly (2):
- FGF2 (fibroblast growth factor 2): involved in, IEA
- FGF1 (fibroblast growth factor 1): involved in, IEA

Further genes annotated to more specific terms (37):
GREM1, FOXP1, TBX2, NOG, BTBD7, RNF207, EGF, MMRN2, ITGAD, ADAMTS12, SIRT6, VEGFA, LIF, CTNND1, AGT, TNF, CXCL10, SOX9, OMA1, SULF1, BMP4, GDNF, STOX1, CTNNB1, GATA3,
GJA1, SOX8, LGR4, HOXB7, SIX1, PIK3CD, SMO, MDK, ABL1, SIX2, SIX4, LHX1

Identifier: GO:1905330
Synonyms: regulation of epithelium morphogenesis
Parent terms: is a regulation of anatomical structure morphogenesis
Regulates: regulates morphogenesis of an epithelium
Child terms with annotated genes: regulation of prostatic bud formation (1); regulation of branching involved in salivary gland morphogenesis (1); regulation of branching involved in lung morphogenesis (2); regulation of branching involved in ureteric bud morphogenesis (16); regulation of heart looping (2); regulation of endothelial tube morphogenesis (5); regulation of otic vesicle morphogenesis (1); regulation of epithelial tube formation (6); negative regulation of morphogenesis of an epithelium (6); positive regulation of morphogenesis of an epithelium (26); regulation of blood vessel branching (6)
